Organism: Saccharomyces cerevisiae S288C
Source: Alliance of Genome Resources disease annotations
Evidence codes: IEA electronic annotation

Associated genes (1):
- SLM5 (asparagine--tRNA ligase SLM5): implicated via orthology, IEA based on NARS2 (Hsa)

Disease: combined oxidative phosphorylation deficiency 24
A combined oxidative phosphorylation deficiency typically characterized by delayed neurodevelopment, refractory seizures, hypotonia, and hearing impairment that has material basis in homozygous or compound heterozygous mutation in the NARS2 gene on chromosome 11q14.1.
Identifier: DOID:0111485
Synonyms: COMBINED OXIDATIVE PHOSPHORYLATION DEFECT TYPE 24; COXPD24
Parent terms: is a autosomal recessive disease; is a combined oxidative phosphorylation deficiency
